greater epithelial ridge
Mus musculus, Alliance of Genome Resources curated wild-type expression

Identifier: EMAPA:35384
Parent terms: part of cochlea epithelium
Aspect: anatomical structure

Genes expressed here (46):
- Adgra3 (adhesion G protein-coupled receptor A3): (TS27, RNA in situ) PMID:34395423
- Boc (BOC cell adhesion associated, oncogene regulated): (TS23, RNA in situ) PMID:29139542; (TS27, RNA in situ) PMID:29139542
- Ca2 (carbonic anhydrase 2): (TS23, RNA in situ) PMID:23233153
- Cachd1 (cache domain containing 1): (TS24, RNA in situ) PMID:34388681
- Calb1 (calbindin 1): (TS28, immunohistochemistry) PMID:35975307; (TS24, immunohistochemistry) PMID:35975307; 2 more
- Ctnnb1 (catenin beta 1): (TS25, immunohistochemistry) PMID:15078071
- Diablo (diablo, IAP-binding mitochondrial protein): (TS26, immunohistochemistry) PMID:21722859
- Dio3 (deiodinase, iodothyronine type III): (TS24, RNA in situ) PMID:19095741
- Dkk3 (dickkopf WNT signaling pathway inhibitor 3): (TS27, RNA in situ) PMID:26859490; (TS23, RNA in situ) PMID:26859490
- Eya1 (EYA transcriptional coactivator and phosphatase 1): (TS24, knock-in reporter) PMID:18678597
- Ezh2 (enhancer of zeste 2 polycomb repressive complex 2 subunit): (TS27, immunohistochemistry) PMID:27465826
- Fgfr1 (fibroblast growth factor receptor 1): (TS26, RNA in situ) PMID:20131355
- Hes1 (hes family bHLH transcription factor 1): (TS26, immunohistochemistry) PMID:17823936
- Hey1 (hairy/enhancer-of-split related with YRPW motif 1): (TS24, RNA in situ) PMID:18291358
- Heyl (hairy/enhancer-of-split related with YRPW motif-like): (TS26, RNA in situ) PMID:18291358; (TS24, RNA in situ) PMID:18291358
- Igf1 (insulin-like growth factor 1): (TS27, RNA in situ) PMID:22159122; (TS21, RNA in situ) PMID:22159122; 2 more
- Igf1r (insulin-like growth factor I receptor): (TS21, RNA in situ) PMID:22159122
- Jag1 (jagged 1): (TS25, RNA in situ) PMID:17823936
- Meg3 (maternally expressed 3): (TS24, RNA in situ) PMID:16342203
- Mir15a (microRNA 15a): (TS27, RNA in situ) PMID:28941704
- Mir182 (microRNA 182): (TS25, RNA in situ) PMID:19602392; (TS23, RNA in situ) PMID:19602392; 1 more
- Mir183 (microRNA 183): (TS24, RNA in situ) PMID:21360794; (TS25, RNA in situ) PMID:19602392; 1 more
- Mir194-1 (microRNA 194-1): (TS24, RNA in situ) PMID:20467336
- Mir194-2 (microRNA 194-2): (TS24, RNA in situ) PMID:20467336
- Mir96 (microRNA 96): (TS23, RNA in situ) PMID:19602392; (TS25, RNA in situ) PMID:19602392
- Mki67 (antigen identified by monoclonal antibody Ki 67): (TS21, immunohistochemistry) PMID:22159122; (TS23, immunohistochemistry) PMID:15078071
- Msi1 (musashi RNA-binding protein 1): (TS27, immunohistochemistry) PMID:15076722; (TS28, immunohistochemistry) PMID:15076722
- Myo6 (myosin VI): (TS24, immunohistochemistry) PMID:16342203
- Nr2f1 (nuclear receptor subfamily 2, group F, member 1): (TS23, immunohistochemistry) PMID:15907456; (TS23, RNA in situ) PMID:15907456
- Nr2f2 (nuclear receptor subfamily 2, group F, member 2): (TS23, RNA in situ) PMID:15907456
- Nrcam (neuronal cell adhesion molecule): (TS25, RNA in situ) PMID:29536590
- Otog (otogelin): (TS26, immunohistochemistry) PMID:11506947; (TS24, immunohistochemistry) PMID:11506947
- Prdm16 (PR domain containing 16): (TS28, immunohistochemistry) PMID:35451126; (TS23, immunohistochemistry) PMID:35451126; 5 more
- Prr15 (proline rich 15): (TS23, RNA in situ) PMID:12768423; (TS25, RNA in situ) PMID:12768423
- Serpinb6a (serine (or cysteine) peptidase inhibitor, clade B, member 6a): (TS26, RNA in situ) PMID:20451170
- Sfrp1 (secreted frizzled-related protein 1): (TS28, RNA in situ) PMID:26859490; (TS27, RNA in situ) PMID:26859490
- Smarcc2 (SWI/SNF related BAF chromatin remodeling complex subunit C2): (TS24, RNA in situ) PMID:22513373
- Sobp (sine oculis binding protein): (TS28, RNA in situ) PMID:18579736
- Sox10 (SRY (sex determining region Y)-box 10): (TS24, knock-in reporter) PMID:19748502
- Sox2 (SRY (sex determining region Y)-box 2): (TS27, immunohistochemistry) PMID:35975307; (TS25, immunohistochemistry) PMID:18678597; 4 more
- Sstr1 (somatostatin receptor 1): (TS22, immunohistochemistry) PMID:22986312
- Sstr2 (somatostatin receptor 2): (TS22, immunohistochemistry) PMID:22986312
- Tbx2 (T-box 2): (TS26, RNA in situ) PMID:36494345; (TS26, immunohistochemistry) PMID:36494345
- Tmprss3 (transmembrane protease, serine 3): (TS28, RNA in situ) PMID:37663645
- Trpc3 (transient receptor potential cation channel, subfamily C, member 3): (TS24, immunohistochemistry) PMID:20229053; (TS26, immunohistochemistry) PMID:20229053
- Wnt5a (WNT family member 5A): (TS27, RNA in situ) PMID:26859490
